Organism: Homo sapiens
Source: Human Phenotype Ontology gene annotations

Genes with this phenotype in their diseases (213):
- SLC6A1: Epilepsy with myoclonic-atonic seizures (ORPHA:1942, very rare)
- POMT2: Congenital muscular dystrophy with cerebellar involvement (ORPHA:370959, frequent)
- C4A: Behçet disease (ORPHA:117, occasional)
- STAT4: Behçet disease (ORPHA:117, occasional)
- IL10: Behçet disease (ORPHA:117, occasional)
- TLR4: Behçet disease (ORPHA:117, occasional)
- GMPPB: Congenital muscular dystrophy with cerebellar involvement (ORPHA:370959, frequent)
- ADD3: cerebral palsy, spastic quadriplegic, 3 (OMIM:617008, 2/4)
- ATM: Familial colorectal cancer Type X (ORPHA:440437, occasional)
- MORC2: Charcot-Marie-Tooth disease axonal type 2Z (OMIM:616688, occasional)
- PANK2: pantothenate kinase-associated neurodegeneration (OMIM:234200, 12/14); Atypical pantothenate kinase-associated neurodegeneration (ORPHA:216873, occasional)
- ABCB1: ENCEPHALOPATHY, ACUTE TRANSIENT (OMIM:620950, 1/1)
- CAMTA1: Non-progressive cerebellar ataxia with intellectual disability (ORPHA:314647, very rare)
- PEX10: Autosomal recessive ataxia due to PEX10 deficiency (ORPHA:247815, frequent)
- NALCN: hypotonia, infantile, with psychomotor retardation and characteristic facies 1 (OMIM:615419)
- TTR: amyloidosis, hereditary systemic 1 (OMIM:105210, 2/4)
- EPCAM: Lynch syndrome (ORPHA:144, occasional)
- KIF1C: Autosomal spastic paraplegia type 58 (ORPHA:397946, occasional)
- CCT3: neurodevelopmental disorder with speech or visual impairment and brain hypomyelination (OMIM:621034, 4/4)
- ATXN3: Machado-Joseph disease type 1 (ORPHA:276238, very frequent); Machado-Joseph disease type 3 (ORPHA:276244, frequent); Machado-Joseph disease type 2 (ORPHA:276241, frequent)
- POLE: Familial colorectal cancer Type X (ORPHA:440437, occasional)
- RNF113A: Trichothiodystrophy (ORPHA:33364, occasional)
- SLC20A2: Bilateral striopallidodentate calcinosis (ORPHA:1980, occasional); basal ganglia calcification, idiopathic, 1 (OMIM:213600, occasional)
- GAN: giant axonal neuropathy 1 (OMIM:256850)
- SPG7: Spastic paraplegia type 7 (ORPHA:99013, frequent)
- CACNA1G: spinocerebellar ataxia type 42 (OMIM:616795)
- SPG21: Autosomal recessive spastic paraplegia type 21 (ORPHA:101001, very frequent)
- HTRA1: Cerebral autosomal recessive arteriopathy-subcortical infarcts-leukoencephalopathy (ORPHA:199354, occasional); cerebral arteriopathy, autosomal recessive, with subcortical infarcts and leukoencephalopathy 2 (OMIM:600142, 6/6)
- TACO1: mitochondrial complex IV deficiency, nuclear type 8 (OMIM:619052, 2/5)
- NPAT: Familial colorectal cancer Type X (ORPHA:440437, occasional)
- COQ2: Multiple system atrophy, parkinsonian type (ORPHA:98933, frequent); Multiple system atrophy, cerebellar type (ORPHA:227510, frequent)
- CD4: Whipple disease (ORPHA:3452, occasional)
- MSH6: Lynch syndrome (ORPHA:144, occasional)
- RTTN (rotatin): microcephalic primordial dwarfism due to RTTN deficiency (OMIM:614833, 2/2); Microcephalic cortical malformations-short stature due to RTTN deficiency (ORPHA:468631, occasional)
- GBA2: Autosomal recessive cerebellar ataxia with late-onset spasticity (ORPHA:352641, frequent); Autosomal recessive spastic paraplegia type 46 (ORPHA:320391, occasional)
- FKRP: Congenital muscular dystrophy with cerebellar involvement (ORPHA:370959, frequent)
- TBC1D24: Progressive myoclonic epilepsy with dystonia (ORPHA:352596, very frequent)
- POMGNT1: Congenital muscular dystrophy with cerebellar involvement (ORPHA:370959, frequent)
- ITPR1: aniridia-cerebellar ataxia-intellectual disability syndrome (OMIM:206700, 1/6)
- MPLKIP: Trichothiodystrophy (ORPHA:33364, occasional)
- PRNP: Inherited Creutzfeldt-Jakob disease (ORPHA:282166, frequent); Fatal familial insomnia (ORPHA:466, occasional)
- NDUFS7: mitochondrial complex I deficiency, nuclear type 3 (OMIM:618224)
- SNORD118 (small nucleolar RNA, C/D box 118): leukoencephalopathy with calcifications and cysts (OMIM:614561); Leukoencephalopathy with calcifications and cysts (ORPHA:542310, frequent)
- PRKRA: Dystonia 16 (ORPHA:210571, frequent); dystonia 16 (OMIM:612067, 13/17)
- DMXL2: Polyendocrine-polyneuropathy syndrome (ORPHA:453533, frequent)
- ERCC2: Trichothiodystrophy (ORPHA:33364, occasional)
- ATP1A2: Alternating hemiplegia of childhood (ORPHA:2131, occasional)
- CTDP1 (CTD phosphatase 1): Congenital cataracts-facial dysmorphism-neuropathy syndrome (ORPHA:48431, occasional)
- SQSTM1: neurodegeneration with ataxia, dystonia, and gaze palsy, childhood-onset (OMIM:617145, 2/9)
- HEXB: Sandhoff disease, juvenile form (ORPHA:309162, frequent)
- DPYS: dihydropyrimidinuria (OMIM:222748, occasional)
- IL12A: Behçet disease (ORPHA:117, occasional)
- ERAP1: Behçet disease (ORPHA:117, occasional)
- MAN2B1 (mannosidase alpha class 2B member 1): alpha-mannosidosis (OMIM:248500)
- HSPD1: Autosomal dominant spastic paraplegia type 13 (ORPHA:100994, frequent)
- FUCA1 (alpha-L-fucosidase 1): Fucosidosis (ORPHA:349, occasional)
- SACS: Autosomal recessive spastic ataxia of Charlevoix-Saguenay (ORPHA:98, frequent)
- ASPA: Canavan disease (OMIM:271900, 12/12)
- KLRC4: Behçet disease (ORPHA:117, occasional)
- MT-TL2: Alternating hemiplegia of childhood (ORPHA:2131, occasional)
- ATXN10: spinocerebellar ataxia type 10 (OMIM:603516)
- ATXN8: spinocerebellar ataxia type 8 (OMIM:608768)
- LIG3: mitochondrial DNA depletion syndrome 20 (mngie type) (OMIM:619780, 3/7)
- ATXN8OS (ATXN8 opposite strand lncRNA): spinocerebellar ataxia type 8 (OMIM:608768)
- SETX: Spinocerebellar ataxia with axonal neuropathy type 2 (ORPHA:64753, occasional); spinocerebellar ataxia, autosomal recessive, with axonal neuropathy 2 (OMIM:606002); Amyotrophic lateral sclerosis type 4 (ORPHA:357043, frequent)
- MTFMT (mitochondrial methionyl-tRNA formyltransferase): combined oxidative phosphorylation defect type 15 (OMIM:614947, 1/3)
- VAPB: amyotrophic lateral sclerosis type 8 (OMIM:608627, 5/16)
- MSH2: Lynch syndrome (ORPHA:144, occasional)
- PMS2: Lynch syndrome (ORPHA:144, occasional)
- RRM2B: Adult-onset chronic progressive external ophthalmoplegia with mitochondrial myopathy (ORPHA:329336, occasional)
- PHYH (phytanoyl-CoA 2-hydroxylase): Adult Refsum disease (ORPHA:773, very frequent)
- THAP11: Spinocerebellar Ataxia 51 (OMIM:620947, 1/5)
- ELOVL4: spinocerebellar ataxia type 34 (OMIM:133190)
- MEFV: Behçet disease (ORPHA:117, occasional)
- IRF4: Whipple disease (ORPHA:3452, occasional)
- CARS1: microcephaly, developmental delay, and brittle hair syndrome (OMIM:618891, 1/4); Trichothiodystrophy (ORPHA:33364, occasional)
- NAA60: Bilateral striopallidodentate calcinosis (ORPHA:1980, occasional); basal ganglia calcification, idiopathic, 1 (OMIM:213600, occasional); basal ganglia calcification, idiopathic, 9, autosomal recessive (OMIM:620786, 5/10)
- PPP2R2B: Spinocerebellar ataxia type 12 (ORPHA:98762, occasional)
- SAMHD1 (SAM and HD domain containing deoxynucleoside triphosphate triphosphohydrolase 1): Aicardi-Goutières syndrome (ORPHA:51, occasional)
- TIMM8A: Mohr-Tranebjaerg syndrome (ORPHA:52368, frequent)
- PLP1 (proteolipid protein 1): Pelizaeus-Merzbacher disease, classic form (ORPHA:280219, frequent); Pelizaeus-Merzbacher spectrum disorder (OMIM:312080, very frequent)
- RNASEH2B: Aicardi-Goutières syndrome (ORPHA:51, occasional)
- NEXMIF: Epilepsy with myoclonic-atonic seizures (ORPHA:1942, very rare)
- GBE1: Adult polyglucosan body disease (ORPHA:206583, very frequent)
- GRM1: autosomal recessive spinocerebellar ataxia 13 (OMIM:614831)
- ADAR: Aicardi-Goutières syndrome (ORPHA:51, occasional)
- POU4F1: Non-progressive cerebellar ataxia with intellectual disability (ORPHA:314647, very rare)
- SPG11: amyotrophic lateral sclerosis type 5 (OMIM:602099, 23/23)
- IL23R: Behçet disease (ORPHA:117, occasional)
- TAF2: microcephaly-thin corpus callosum-intellectual disability syndrome (OMIM:615599, 1/4); Microcephaly-thin corpus callosum-intellectual disability syndrome (ORPHA:397951, frequent)
- SLC12A5: developmental and epileptic encephalopathy, 34 (OMIM:616645)
- SLC6A3: Infantile dystonia-parkinsonism (ORPHA:238455, frequent); classic dopamine transporter deficiency syndrome (OMIM:613135, 7/11)
- CMPK2: Bilateral striopallidodentate calcinosis (ORPHA:1980, occasional)
- AARS1: Trichothiodystrophy (ORPHA:33364, occasional)
- CHD2: Epilepsy with myoclonic-atonic seizures (ORPHA:1942, very rare)
- SOX10: Peripheral demyelinating neuropathy-central dysmyelinating leukodystrophy-Waardenburg syndrome-Hirschsprung disease (ORPHA:163746, very frequent)
- CYP27A1: cerebrotendinous xanthomatosis (OMIM:213700); Cerebrotendinous xanthomatosis (ORPHA:909, frequent)
- RRP12: Bilateral striopallidodentate calcinosis (ORPHA:1980, occasional)
- TMEM106B: leukodystrophy, hypomyelinating, 16 (OMIM:617964, 1/4)
- MTRFR (mitochondrial translation release factor in rescue): Combined oxidative phosphorylation defect type 7 (ORPHA:254930, frequent)
- PIK3R5: Spinocerebellar ataxia with axonal neuropathy type 2 (ORPHA:64753, occasional)
- ERCC3: Trichothiodystrophy (ORPHA:33364, occasional)
- ERLIN2: Juvenile primary lateral sclerosis (ORPHA:247604, very frequent)
- RPS20: Familial colorectal cancer Type X (ORPHA:440437, occasional)
- NAGA: Alpha-N-acetylgalactosaminidase deficiency type 1 (ORPHA:79279, very frequent)
- DNAJC6: juvenile onset Parkinson disease 19A (OMIM:615528, occasional); Atypical juvenile parkinsonism (ORPHA:391411, frequent)
- MDH2: developmental and epileptic encephalopathy, 51 (OMIM:617339, 2/3)
- LSM11: Aicardi-Goutières syndrome (ORPHA:51, occasional)
- TTPA: Ataxia with vitamin E deficiency (ORPHA:96, very frequent)
- IL12A-AS1 (IL12A antisense RNA 1): Behçet disease (ORPHA:117, occasional)
- GFAP: Alexander disease type I (ORPHA:363717, frequent)
- ETHE1: Ethylmalonic encephalopathy (ORPHA:51188, frequent)
- CCR1: Behçet disease (ORPHA:117, occasional)
- PODXL: Atypical juvenile parkinsonism (ORPHA:391411, frequent)
- VWA3B: spinocerebellar ataxia, autosomal recessive 22 (OMIM:616948)
- PLA2G6: PLA2G6-related neurodegeneration, infantile-onset (ORPHA:35069, frequent); neurodegeneration with brain iron accumulation 2A (OMIM:256600)
- SEMA4A: Familial colorectal cancer Type X (ORPHA:440437, occasional)
- JAM2 (junctional adhesion molecule 2): Bilateral striopallidodentate calcinosis (ORPHA:1980, occasional); basal ganglia calcification, idiopathic, 1 (OMIM:213600, occasional)
- POMK: Congenital muscular dystrophy with cerebellar involvement (ORPHA:370959, frequent)
- GLRX5: spasticity-ataxia-gait anomalies syndrome (OMIM:616859)
- TGFBR2: Lynch syndrome (ORPHA:144, occasional)
- CHP1 (calcineurin like EF-hand protein 1): spastic ataxia 9, autosomal recessive (OMIM:618438, 2/2)
- RORA (RAR related orphan receptor A): intellectual developmental disorder with or without epilepsy or cerebellar ataxia (OMIM:618060, 1/16)
- VPS13C: autosomal recessive early-onset Parkinson disease 23 (OMIM:616840, 1/3)
- ATP13A2: Autosomal recessive spastic paraplegia type 78 (ORPHA:513436, frequent); Kufor-Rakeb syndrome (ORPHA:306674, very frequent); autosomal recessive spastic paraplegia type 78 (OMIM:617225)
- IDUA: Hurler syndrome (ORPHA:93473, occasional); Hurler-Scheie syndrome (ORPHA:93476, frequent)
- TREX1: Aicardi-Goutières syndrome (ORPHA:51, occasional)
- SYNGAP1: Epilepsy with myoclonic-atonic seizures (ORPHA:1942, very rare)
- SYNJ1: Atypical juvenile parkinsonism (ORPHA:391411, frequent)
- ACADS: short chain acyl-CoA dehydrogenase deficiency (OMIM:201470, 3/7)
- PMS1: Lynch syndrome (ORPHA:144, occasional)
- BRCA2: Familial colorectal cancer Type X (ORPHA:440437, occasional)
- KRAS: Lynch syndrome (ORPHA:144, occasional)
- SLC25A15 (solute carrier family 25 member 15): Hyperornithinemia-hyperammonemia-homocitrullinuria syndrome (ORPHA:415, frequent); ornithine translocase deficiency (OMIM:238970, 2/2)
- CHEK2: Familial colorectal cancer Type X (ORPHA:440437, occasional)
- LMNB1: Adult-onset autosomal dominant leukodystrophy (ORPHA:99027, frequent)
- UBAC2 (UBA domain containing 2): Behçet disease (ORPHA:117, occasional)
- SLC19A3: biotin-responsive basal ganglia disease (OMIM:607483, 2/2)
- IFIH1: Aicardi-Goutières syndrome (ORPHA:51, occasional)
- ADGRG1: Bilateral frontoparietal polymicrogyria (ORPHA:101070, frequent)
- IFNGR1: Behçet disease (ORPHA:117, occasional)
- MLH1: Lynch syndrome (ORPHA:144, occasional)
- POLD1: Familial colorectal cancer Type X (ORPHA:440437, occasional)
- RNU7-1: Aicardi-Goutières syndrome (ORPHA:51, occasional)
- ALDH18A1: Autosomal dominant spastic paraplegia type 9A (ORPHA:447753, frequent)
- PDGFB: Bilateral striopallidodentate calcinosis (ORPHA:1980, occasional); basal ganglia calcification, idiopathic, 1 (OMIM:213600, occasional)
- BCAP31: severe motor and intellectual disabilities-sensorineural deafness-dystonia syndrome (OMIM:300475, 6/6); Severe motor and intellectual disabilities-sensorineural deafness-dystonia syndrome (ORPHA:369939, very frequent)
- CACNA1A: Alternating hemiplegia of childhood (ORPHA:2131, occasional)
- TBP: Spinocerebellar ataxia type 17 (ORPHA:98759, frequent)
- BSCL2: severe neurodegenerative syndrome with lipodystrophy (OMIM:615924); Progressive encephalopathy-severe neurodegeneration-lipodystrophy syndrome (ORPHA:363400, frequent)
- ATP1A3: Alternating hemiplegia of childhood (ORPHA:2131, occasional)
- CTC1: cerebroretinal microangiopathy with calcifications and cysts 1 (OMIM:612199)
- MYORG (myogenesis regulating glycosidase): Bilateral striopallidodentate calcinosis (ORPHA:1980, occasional); basal ganglia calcification, idiopathic, 1 (OMIM:213600, occasional); basal ganglia calcification, idiopathic, 7, autosomal recessive (OMIM:618317)
- PIK3CA: Lynch syndrome (ORPHA:144, occasional)
- PNKP: ataxia - oculomotor apraxia type 4 (OMIM:616267, 2/11)
- RNASEH2A: Aicardi-Goutières syndrome (ORPHA:51, occasional)
- GTF2E2: Trichothiodystrophy (ORPHA:33364, occasional)
- HTT (huntingtin): Lopes-Maciel-Rodan syndrome (OMIM:617435, 1/1)
- C19orf12: neurodegeneration with brain iron accumulation 4 (OMIM:614298, 18/24)
- BMPR1A: Familial colorectal cancer Type X (ORPHA:440437, occasional)
- SPTAN1: spastic paraplegia 91, autosomal dominant, with or without cerebellar ataxia (OMIM:620538, 19/22)
- AP2M1: Epilepsy with myoclonic-atonic seizures (ORPHA:1942, very rare)
- MAG: hereditary spastic paraplegia 75 (OMIM:616680, 3/3); Autosomal recessive spastic paraplegia type 75 (ORPHA:459056, very frequent)
- ARX: developmental and epileptic encephalopathy, 1 (OMIM:308350, 1/2)
- KCNC3: spinocerebellar ataxia type 13 (OMIM:605259)
- SCN1B: developmental and epileptic encephalopathy, 52 (OMIM:617350)
- NKX6-2: spastic ataxia 8, autosomal recessive, with hypomyelinating leukodystrophy (OMIM:617560, 7/7); NKX6-2-related autosomal recessive hypomyelinating leukodystrophy (ORPHA:527497, very frequent)
- MAPT: Classic progressive supranuclear palsy syndrome (ORPHA:240071, occasional); Progressive supranuclear palsy-corticobasal syndrome (ORPHA:240103, very frequent); progressive supranuclear palsy-parkinsonism syndrome (OMIM:260540)
- COQ8A: Autosomal recessive ataxia due to ubiquinone deficiency (ORPHA:139485, occasional); autosomal recessive ataxia due to ubiquinone deficiency (OMIM:612016, occasional)
- KMT2B: Dystonia 28 (ORPHA:589618, occasional)
- SOD1: spastic tetraplegia and axial hypotonia, progressive (OMIM:618598, 1/1)
- VPS13D: Autosomal recessive cerebellar ataxia-movement disorder syndrome (ORPHA:95434, very frequent); autosomal recessive cerebellar ataxia-saccadic intrusion syndrome (OMIM:607317, 10/12)
- CLPB (ClpB family mitochondrial disaggregase): 3-methylglutaconic aciduria-neonatal cataract-neurologic involvement-congenital neutropenia syndrome (ORPHA:445038, frequent)
- PEX7: Adult Refsum disease (ORPHA:773, very frequent)
- EPRS1: leukodystrophy, hypomyelinating, 15 (OMIM:617951, 1/4)
- HYCC1: leukodystrophy, hypomyelinating, 5 (OMIM:610532, 9/10); Hypomyelination-congenital cataract syndrome (ORPHA:85163, very frequent)
- VPS41: Autosomal recessive cerebellar ataxia-movement disorder syndrome (ORPHA:95434, very frequent)
- PLAA: neurodevelopmental disorder with progressive microcephaly, spasticity, and brain anomalies (OMIM:617527, 7/7)
- MUTYH: Familial colorectal cancer Type X (ORPHA:440437, occasional)
- THG1L: spinocerebellar ataxia, autosomal recessive 28 (OMIM:618800, 4/5)
- ALS2: Juvenile primary lateral sclerosis (ORPHA:247604, very frequent); Infantile-onset ascending hereditary spastic paralysis (ORPHA:293168, very frequent)
- WARS2: Infantile dystonia-parkinsonism (ORPHA:238455, frequent)
- GTF2H5: Trichothiodystrophy (ORPHA:33364, occasional)
- SNCA: Parkinsonian-pyramidal syndrome (ORPHA:171695, obligate)
- SLC2A1: dystonia 9 (OMIM:601042); Alternating hemiplegia of childhood (ORPHA:2131, occasional); Epilepsy with myoclonic-atonic seizures (ORPHA:1942, very rare); 1 more
- NDUFS2: mitochondrial complex I deficiency, nuclear type 6 (OMIM:618228, 1/6)
- KARS1 (lysyl-tRNA synthetase 1): DEAFNESS, CONGENITAL, AND ADULT-ONSET PROGRESSIVE LEUKOENCEPHALOPATHY (OMIM:619196, 2/2)
- UBTF: childhood-onset motor and cognitive regression syndrome with extrapyramidal movement disorder (OMIM:617672, very rare); Childhood-onset motor and cognitive regression syndrome with extrapyramidal movement disorder (ORPHA:500180, very frequent)
- DBR1: Trichothiodystrophy (ORPHA:33364, occasional)
- AIMP1: leukodystrophy, hypomyelinating, 3 (OMIM:260600, 4/4)
- FBXO7: Parkinsonian-pyramidal syndrome (ORPHA:171695, obligate)
- SLC1A3: Alternating hemiplegia of childhood (ORPHA:2131, occasional)
- TARS1: Trichothiodystrophy (ORPHA:33364, occasional)
- NOTCH3: autosomal recessive cerebral arteriopathy with subcortical infarcts and leukoencephalopathy 1 (OMIM:621295, 1/1)
- NDUFA13: mitochondrial complex I deficiency, nuclear type 28 (OMIM:618249, 2/2)
- COA8: Non-progressive predominantly posterior cavitating leukoencephalopathy with peripheral neuropathy (ORPHA:436271, frequent)
- PDGFRB: Bilateral striopallidodentate calcinosis (ORPHA:1980, occasional); basal ganglia calcification, idiopathic, 1 (OMIM:213600, occasional)
- ALG13 (ALG13 UDP-N-acetylglucosaminyltransferase subunit): developmental and epileptic encephalopathy, 36 (OMIM:300884, 1/1)
- RNASEH2C: Aicardi-Goutières syndrome (ORPHA:51, occasional)
- MT-ATP6: MT-ATP6-related mitochondrial spastic paraplegia (ORPHA:320360, occasional)
- HLA-B: Behçet disease (ORPHA:117, occasional)
- L2HGDH: L-2-hydroxyglutaric aciduria (OMIM:236792)
- SCN1A: Epilepsy with myoclonic-atonic seizures (ORPHA:1942, very rare); developmental and epileptic encephalopathy, 6A (OMIM:607208)
- RNASEH1: Adult-onset chronic progressive external ophthalmoplegia with mitochondrial myopathy (ORPHA:329336, occasional); progressive external ophthalmoplegia with mitochondrial DNA deletions, autosomal recessive 2 (OMIM:616479)
- XPR1: Bilateral striopallidodentate calcinosis (ORPHA:1980, occasional); basal ganglia calcification, idiopathic, 1 (OMIM:213600, occasional)
- TTBK2: Spinocerebellar ataxia type 11 (ORPHA:98767, very rare)
- POLR3B: leukodystrophy, hypomyelinating, 8, with or without oligodontia and/or hypogonadotropic hypogonadism (OMIM:614381, 1/1)
- SCN2A: Alternating hemiplegia of childhood (ORPHA:2131, occasional)
- RHOBTB2: Alternating hemiplegia of childhood (ORPHA:2131, occasional)
- POMT1 (protein O-mannosyltransferase 1): Congenital muscular dystrophy with cerebellar involvement (ORPHA:370959, frequent)
- GM2A: GM2 gangliosidosis, AB variant (ORPHA:309246, very frequent); Tay-Sachs disease AB variant (OMIM:272750)
- SLC16A2: Allan-Herndon-Dudley syndrome (ORPHA:59, frequent)
- FAS: Behçet disease (ORPHA:117, occasional)

Genes in whose patients this phenotype was looked for and not seen (3):
- ELFN1 : Dursun-Ozgul neurodevelopmental syndrome (OMIM:621344, 0/1)
- INPP4A : neurodevelopmental disorder with growth impairment, quadriparesis, and poor or absent speech (OMIM:621354, 0/12)
- ITPR1 : spinocerebellar ataxia type 29 (OMIM:117360, 0/10)

Further genes annotated to more specific terms (250):
AAAS, AARS2, ABCB7, ABCD1, ABHD12, ABHD16A, ACOX1, ADPRS, AFG3L2, AHDC1, AIFM1, ALDH3A2, AMPD2, ANG, ANO10, ANXA11, AP4B1, AP4E1, AP4M1, AP4S1, APOE, ARHGAP19, ARSA, ATG5, ATL1,
ATP2B3, ATP6AP2, ATP7A, ATXN1, ATXN2, ATXN7, B4GALNT1, BCAT2, BICD2, BORCS8, BRAT1, CAMSAP1, CAPN1, CAV1, CCNF, CCT5, CFAP410, CHCHD10, CHMP2B, CLDN11, CNTNAP1, COL4A1, COQ4, COQ7, COX18,
COX20, COXFA4, CPT1C, CTSF, CWF19L1, CYP2U1, CYP7B1, DAO, DARS1, DARS2, DCTN1, DDC, DDHD1, DDHD2, DEGS1, DKK1, DLAT, DNAJC3, DNMT1, DPM3, DSTYK, DTYMK, EARS2, EEF2, EIF2AK2,
EIF2S3, ELFN1, ELOVL1, EPG5, ERBB4, ERCC6, ERLIN1, FA2H, FARS2, FBXL4, FGF13, FIG4, FTL, FUS, FXN, GALC, GCH1, GFM2, GJB1, GJC2, GLE1, GLT8D1, GPT2, GRIA3, GRID2,
GTPBP1, GTPBP2, HADHA, HADHB, HMBS, HNRNPA1, HPDL, IBA57, IMPDH2, INPP4A, IREB2, IRF2BPL, KCNA1, KCNA4, KDM5C, KIF1A, KIF5A, KLC2, KLC4, KPNA3, KY, LARGE1, LETM1, LRP12, LYRM7,
MATR3, MCCC1, MCOLN1, MECP2, MECR, MFN2, MPZ, MT-TE, MTPAP, MTTP, NDE1, NDUFS1, NDUFS4, NEFH, NEFL, NEK1, NFASC, NFU1, NIPA1, NOP56, NR4A2, NT5C2, NUBPL, NUP54, NUP62,
OPA1, OPA3, OPTN, PARS2, PCYT2, PDYN, PET117, PEX16, PFN1, PGAP1, PGBD5, PI4KA, PIGA, PIGT, PMP22, PNPLA6, PNPT1, POLG, POLR1A, POLR3A, PRICKLE1, PRKN, PRPH, PRPS1, PRSS12,
PSAP, PSEN1, PTRHD1, PYCR2, RAB3A, RARS1, REEP1, REEP2, RFC1, RFC4, RNF170, RNU2-2, RTN2, RUSC2, SAMD9L, SDHA, SDHAF1, SDHB, SDHD, SEL1L, SELENOI, SEPSECS, SHMT2, SIGMAR1, SLC1A2,
SLC1A4, SLC25A46, SLC2A3, SLC33A1, SLC39A14, SLC44A1, SLC9A7, SNX14, SPART, SPAST, STUB1, SYNE1, TAF15, TANGO2, TARDBP, TBC1D20, TBK1, TFG, TGM6, TH, TMEM63A, TMEM63C, TOR1A, TPP1, TREM2,
TRMT5, TSEN15, TSEN2, TSEN34, TSEN54, TSPOAP1, TTC19, TUBA4A, TWNK, TYROBP, UBAP1, UBQLN2, UCHL1, UFC1, UGDH, UGGT1, UNC13A, VAMP1, VCP, VRK1, WASHC5, WWOX, ZFHX3, ZFR, ZFYVE26

Phenotype: Abnormal pyramidal sign
Functional neurological abnormalities related to dysfunction of the pyramidal tract.
Identifier: HP:0007256
Synonyms: Corticospinal signs; Pyramidal signs; Pyramidal tract signs
Parent terms: is a Long-tract sign; is a Upper motor neuron dysfunction
Child terms with annotated genes: Babinski sign (313); Chaddock reflex (2); Hoffmann sign (43)
